Organism: Homo sapiens
Source: Harmonizome dataset DisGeNET Gene-Disease Associations (part 2 of 2)
Set type: disease
Association: gene-disease associations curated from genetic association studies
Measurement: genetic association by data aggregation from genome-wide association and other genetic association studies

Genes, continued:
LOC105379528, LOC285423, LONP1, LOX, LPAR1, LPAR2, LPAR3, LPIN1, LPP, LPXN, LRBA, LRG1, LRP1, LRP6, LRPPRC, LRRC3B, LRRK2, LRRTM2, LRRTM4, LRSAM1, LTA, LTB, LTB4R, LTB4R2, LTBP1,
LTF, LTK, LXN, LY9, LYL1, LYN, LYPD4, LYZ, MACROD1, MACROD2, MACROH2A1, MAD1L1, MAD2L2, MAFB, MAFK, MAGEA1, MAGEA3, MAGEB2, MAGED4, MAGED4B, MAGEF1, MAGI1, MAGT1, MAK16, MAL,
MAML2, MAP1S, MAP2K1, MAP2K2, MAP2K4, MAP2K5, MAP2K7, MAP3K10, MAP3K11, MAP3K19, MAP3K20, MAP3K5, MAP3K7, MAP4K1, MAP6, MAPK1, MAPK10, MAPK11, MAPK12, MAPK14, MAPK3, MAPK7, MAPK8, MAPK8IP2, MAPK9,
MAPRE2, MARCHF4, MARCHF7, MARCKSL1, MARK1, MARK2, MARVELD2, MAS1, MATK, MATN1, MAZ, MBD2, MBD3, MBD4, MBL2, MCAT, MCC, MCF2L2, MCL1, MCM2, MCM3, MCM7, MCOLN1, MCTS1, MDK,
MDM2, MDM4, ME2, ME3, MEAK7, MECOM, MECP2, MED1, MED12, MED15, MEF2C, MEF2D, MEFV, MEGF9, MEIS1, MEIS2, MELK, MEN1, MERTK, MET, METAP1D, METAP2, METTL14, METTL3, MFAP1,
MGMT, MGST1, MIA, MIB1, MICA, MIF, MINAR1, MINDY4, MIP, MITF, MIXL1, MKI67, MKNK1, MKNK2, MKRN2, MLANA, MLC1, MLF1, MLH1, MLIP, MLKL, MLLT1, MLLT10, MLLT11, MLLT3,
MLLT6, MLXIPL, MME, MMP1, MMP14, MMP15, MMP2, MMP3, MMP7, MMP9, MN1, MNAT1, MNDA, MNX1, MOGS, MOK, MORC3, MOS, MOV10, MPC2, MPI, MPL, MPO, MPP1, MPRIP,
MPST, MRC1, MRGPRF, MRGPRX1, MRGPRX3, MRGPRX4, MROH7, MRPL19, MRPL28, MRPL58, MRPS27, MRPS30, MRTFA, MS4A1, MS4A14, MS4A3, MSC, MSH2, MSH3, MSH6, MSI1, MSI2, MSLN, MSR1, MST1R,
MSTO1, MSX1, MT-CO1, MT-CO2, MT-CYB, MT-ND4, MT1E, MT3, MTAP, MTARC1, MTCP1, MTDH, MTF2, MTHFD2, MTHFR, MTMR3, MTOR, MTPAP, MTR, MTRR, MTSS1, MTTP, MTX1, MUC1, MUC16,
MUL1, MUSK, MVD, MVP, MX1, MXD1, MYADM, MYB, MYBL2, MYC, MYCBP, MYCBP2, MYCN, MYCT1, MYD88, MYDGF, MYH10, MYH11, MYH8, MYH9, MYO18A, MYO18B, MYO1D, MYO3B, MYOD1,
MYOF, MYOT, MZB1, MZF1, NAAA, NAB2, NAIP, NAMPT, NANOG, NAT1, NAT10, NAT2, NAT9, NAV2, NAV3, NBEAL2, NBN, NBR1, NCALD, NCAM1, NCEH1, NCF1, NCKIPSD, NCOA2, NCOA3,
NCOR1, NCOR2, NCR1, NCR2, NCR3, NDC80, NDN, NDRG1, NDRG2, NDUFA2, NDUFA5, NDUFB6, NEBL, NECTIN2, NEDD4L, NEDD8, NEDD9, NELL1, NELL2, NEMP1, NEO1, NES, NEURL3, NEUROD1, NEUROD6,
NF1, NF2, NFAT5, NFATC1, NFATC2, NFATC3, NFE2, NFE2L1, NFE2L2, NFKB1, NFKB2, NFKBIA, NFYA, NFYB, NGF, NGFR, NHS, NIPA1, NKAIN2, NKD1, NKG7, NKX2-3, NLGN1, NLRP2, NLRP3,
NME1, NME1-NME2, NME2, NMS, NMU, NNAT, NOD2, NOG, NOL3, NOMO1, NOP2, NOS1, NOS2, NOS3, NOTCH1, NOTCH2, NOTCH3, NOTCH4, NOX1, NOX4, NOX5, NPAS2, NPEPPS, NPM1, NPY,
NQO1, NR0B2, NR1H2, NR1H3, NR1I2, NR1I3, NR2C2, NR2E1, NR2F6, NR3C1, NR3C2, NR4A1, NR4A3, NR5A1, NR5A2, NRARP, NRAS, NRF1, NRG3, NRK, NRM, NRP1, NRP2, NRROS, NRSN1,
NSD1, NSD2, NSD3, NSMCE2, NT5C, NT5C1A, NT5C2, NT5C3A, NT5DC2, NT5DC3, NT5E, NTF3, NTM, NTRK1, NTRK3, NTS, NUCLEOLIN, NUDC, NUDCD1, NUDT15, NUDT21, NUGGC, NUMA1, NUMB, NUP153,
NUP205, NUP214, NUP43, NUP50, NUP62, NUP98, NUTM1, NVL, NWD2, NXT1, NYX, OARD1, OAS3, OAZ1, OCLN, ODC1, OGG1, OIP5, OLFML3, OLIG2, OPN1LW, OPN1SW, OPRK1, OR6C1, OR6C75,
OR6P1, OR6Y1, ORC5, OSCP1, OSM, OTUB2, OVCA2, OXER1, P2RX5, P2RX7, P2RY1, P2RY14, P2RY8, P4HB, PA2G4, PABPC1, PACC1, PACRG, PACSIN2, PADI4, PAEP, PAF1, PAFAH1B1, PAG1, PAK1,
PAK3, PAK4, PALB2, PALLD, PALM2AKAP2, PAM, PAPOLA, PAQR3, PARD3B, PARG, PARK7, PARP1, PARP15, PARP4, PARP9, PAWR, PAX2, PAX3, PAX5, PAX6, PAX8, PBK, PBX1, PBX2, PBX3,
PCBP3, PCBP4, PCDH10, PCDH15, PCDH17, PCGF2, PCLAF, PCM1, PCNA, PCSK5, PCSK6, PCSK9, PCYT1A, PDAP1, PDC, PDCD1, PDCD1LG2, PDCD4, PDCD5, PDCD7, PDE4A, PDE4B, PDE4D, PDE5A, PDE7B,
PDE8B, PDGFB, PDGFD, PDGFRA, PDGFRB, PDIA3, PDIK1L, PDK1, PDK2, PDK3, PDLIM3, PDLIM4, PDLIM5, PDLIM7, PDP1, PDPN, PDZD2, PDZRN3, PEBP1, PECAM1, PEG3, PELI1, PER1, PER2, PER3,
PF4, PFDN5, PFKFB3, PGBD5, PGCKA1, PGD, PGP, PGS1, PHACTR1, PHAX, PHB1, PHB2, PHC1, PHF19, PHF23, PHF6, PHF8, PHGDH, PHLPP2, PHYKPL, PI16, PI4K2B, PIAS1, PIAS3, PIAS4,
PICALM, PIEZO1, PIGA, PIGN, PIK3CA, PIK3CB, PIK3CD, PIK3CG, PIK3R1, PIK3R2, PIK3R3, PIM1, PIM2, PIM3, PIN1, PIP, PIP4K2A, PIP4K2B, PIP4K2C, PIR, PITX2, PKD1, PKD2, PKD2L1, PKHD1,
PKM, PKNOX1, PLA2G1B, PLA2G4A, PLA2G4C, PLA2G5, PLA2R1, PLAAT4, PLAC8L1, PLAG1, PLAGL2, PLAT, PLAU, PLAUR, PLB1, PLCB1, PLCB4, PLCE1, PLCG1, PLCG2, PLEC, PLEK, PLEKHB1, PLG, PLIN2,
PLK1, PLK2, PLK4, PLN, PLS3, PLSCR1, PLXDC2, PLXNA2, PM20D1, PMAIP1, PMEL, PMEPA1, PML, PMM2, PMS1, PMS2, PNLIP, PNN, PNO1, PNP, POGLUT1, POLD1, POLD4, POLDIP2, POLE4,
POLG2, POLM, POLR1D, POLR1H, POLR2A, POLR3A, POMC, POMGNT2, PON1, PON2, POSTN, POT1, POTEF, POU1F1, POU2AF1, POU2F1, POU2F2, POU3F1, POU4F1, POU5F1, POU5F1B, PPARA, PPARG, PPBP, PPFIA2,
PPIA, PPIB, PPIG, PPL, PPM1D, PPM1K, PPME1, PPP1R11, PPP1R13B, PPP1R13L, PPP1R14C, PPP1R1A, PPP2R2A, PPP2R2C, PPP2R5C, PPP5C, PRAM1, PRAME, PRAP1, PRC1, PRDM1, PRDM14, PRDM16, PRDM2, PRDM5,
PRDM6, PRDX2, PRDX3, PRDX4, PRDX5, PREP, PREX1, PRF1, PRG4, PRIMA1, PRKAA1, PRKAA2, PRKAB1, PRKACB, PRKAR1A, PRKCA, PRKCB, PRKCD, PRKCH, PRKCQ, PRKCZ, PRKD2, PRKDC, PRKG2, PRKN,
PRL, PRM3, PRMT1, PRMT5, PROCR, PROM1, PROS1, PROX2, PRPF31, PRPF40B, PRPF8, PRR14L, PRRT2, PRRX1, PRSS1, PRSS27, PRSS35, PRSS54, PRTN3, PRXL2A, PSAT1, PSEN1, PSG11, PSIP1, PSMA7,
PSMB5, PSMB6, PSMB9, PSMC6, PSMD12, PSMD9, PSMF1, PSMG1, PTAFR, PTBP1, PTCH1, PTCH2, PTCRA, PTEN, PTGER4, PTGES3, PTGS1, PTGS2, PTH, PTHLH, PTK2, PTK2B, PTK7, PTN, PTP4A2,
PTP4A3, PTPA, PTPN1, PTPN11, PTPN13, PTPN14, PTPN2, PTPN22, PTPN4, PTPN6, PTPRA, PTPRC, PTPRD, PTPRE, PTPRG, PTPRJ, PTPRO, PTPRR, PTPRT, PTPRU, PTTG1, PTX3, PURA, PURB, PVALB,
PVR, PVRIG, PXDN, PYCARD, PYROXD2, QPCT, QPRT, QRSL1, RAB10, RAB11FIP4, RAB20, RAB27A, RAB27B, RAB36, RAB3GAP1, RAB40B, RAB8A, RAB9A, RABEP1, RABGEF1, RAC1, RAC2, RACK1, RAD21, RAD51,
RAD51B, RAD51C, RAD52, RAF1, RAG1, RAG2, RALA, RALB, RALBP1, RALGAPB, RAMAC, RANBP3, RANGAP1, RAP1A, RAP1GAP, RAP1GDS1, RARA, RARB, RARG, RARRES1, RARRES2, RARS1, RASA1, RASA2, RASGRF1,
RASGRP1, RASGRP3, RASGRP4, RASSF1, RASSF10, RASSF6, RASSF7, RB1, RBBP4, RBCK1, RBFOX2, RBFOX3, RBL1, RBM15, RBM25, RBM39, RBM45, RBM6, RBMS3, RBMXL1, RBP1, RBP4, RBPJ, RCBTB1, RCBTB2,
RCL1, RCOR1, RECQL4, REEP5, REG1A, REG3A, REL, RELA, REM1, REN, RENBP, REPS1, RERE, RERGL, RET, RETN, RFC1, RFC3, RGCC, RGPD2, RGS1, RGS2, RGS7, RHCG, RHEBL1,
RHOH, RHOXF2, RIGI, RIMBP2, RIN1, RING1, RIPK1, RIPK3, RITA1, RMDN1, RMDN2, RMDN3, RMI1, RNASE3, RNF126, RNF187, RNF19A, RNF2, RNF20, RNF217, RNF6, RNPS1, ROBO1, ROBO2, ROBO3,
ROBO4, ROCK1, ROPN1L, ROR1, ROR2, RORC, ROS1, RPE65, RPL10, RPL15, RPL17, RPL17-C18orf32, RPL22, RPN1, RPP14, RPRM, RPS14, RPS15A, RPS19, RPS24, RPS6, RPS6KA1, RPS6KA2, RPS6KA3, RPS6KB1,
RPSA, RPTOR, RRAS, RREB1, RRM1, RRM2, RRM2B, RTEL1, RTL1, RTN4R, RTN4RL1, RUNX1, RUNX1T1, RUNX2, RUNX3, RUVBL2, RXRA, RYK, S100A1, S100A10, S100A11, S100A12, S100A16, S100A3, S100A4,
S100A6, S100A8, S100A9, S100B, S100Z, S1PR2, S1PR3, S1PR5, SAA1, SACM1L, SALL1, SALL4, SAMHD1, SARDH, SART3, SASH1, SAT1, SATB1, SAXO1, SBDS, SBF2, SBK1, SCAPER, SCD5, SCIN,
SCLY, SCN10A, SCN11A, SCN4A, SCN9A, SCO2, SCPEP1, SCT, SCYL1, SDC1, SDC4, SDF4, SDS, SEC14L6, SEL1L, SELE, SELL, SELP, SELPLG, SEMA3A, SEMA4D, SEMA5A, SEMG1, SENP1, SEPTIN11,
SEPTIN2, SEPTIN5, SEPTIN6, SEPTIN7, SEPTIN9, SERINC3, SERINC5, SERP2, SERPINA1, SERPINA4, SERPINC1, SERPINH1, SET, SETBP1, SETD1A, SETD1B, SETD2, SETD7, SETDB1, SETMAR, SETX, SEZ6L, SF3A1, SF3B1, SF3B2,
SF3B6, SFRP1, SFRP2, SFRP5, SFTPA1, SGCG, SGCZ, SGK1, SGK3, SGO1, SGSM3, SH2B2, SH2B3, SH2D1A, SH3BGRL, SH3BP2, SH3BP4, SH3BP5, SH3GL1, SH3RF2, SH3RF3, SHANK2, SHB, SHH, SHISA6,
SHKBP1, SHMT1, SHROOM3, SIAH2, SIGIRR, SIGLEC1, SIGLEC10, SIGLEC5, SIGLEC7, SIGLEC8, SIGLEC9, SIK1, SIK2, SIK3, SIM2, SIN3A, SIPA1, SIPA1L3, SIRPA, SIRT1, SIRT2, SIRT3, SIRT6, SIRT7, SIX1,
SKI, SKP2, SLC12A3, SLC12A9, SLC16A1, SLC19A1, SLC1A4, SLC1A5, SLC1A6, SLC20A2, SLC22A1, SLC22A16, SLC22A2, SLC22A4, SLC23A2, SLC25A1, SLC25A10, SLC25A19, SLC25A20, SLC25A21, SLC25A3, SLC25A44, SLC26A4, SLC27A5, SLC28A3,
SLC29A1, SLC29A2, SLC2A1, SLC2A3, SLC2A4RG, SLC2A5, SLC30A8, SLC34A1, SLC35F3, SLC35G1, SLC38A1, SLC39A11, SLC39A8, SLC3A2, SLC40A1, SLC44A1, SLC46A1, SLC4A1, SLC52A2, SLC5A5, SLC5A6, SLC5A8, SLC7A5, SLC9A1, SLC9A9,
SLCO1B1, SLCO6A1, SLFN11, SLIT2, SLN, SLPI, SLU7, SLX4, SMAD1, SMAD2, SMAD3, SMAD4, SMAD5, SMAD6, SMAD7, SMARCA1, SMARCA2, SMARCA4, SMARCA5, SMARCB1, SMARCC1, SMARCD2, SMC1A, SMC3, SMC4,
SMCHD1, SMG1, SMO, SMPD1, SMPD2, SMPD3, SMPX, SMR3B, SMUG1, SMYD2, SMYD3, SMYD5, SNAI1, SNAP25, SNAP91, SNCA, SND1, SNF8, SNRNP200, SNRPN, SNTG1, SNX30, SNX9, SOAT1, SOCS1,
SOCS2, SOCS3, SOCS5, SOD1, SOD2, SON, SORBS1, SORCS2, SORL1, SOS1, SOX10, SOX11, SOX12, SOX17, SOX18, SOX2, SOX4, SOX6, SOX7, SOX9, SP1, SP100, SPACA3, SPAG9, SPANXA1,
SPANXA2, SPANXB1, SPARC, SPATA2, SPATA6L, SPESP1, SPG7, SPHK1, SPHKAP, SPI1, SPIB, SPINK1, SPINK2, SPINK4, SPINK6, SPN, SPO11, SPOCK3, SPP1, SPRED1, SPRY4, SPSB1, SPTAN1, SPTBN1, SQSTM1,
SRBD1, SRC, SRF, SRGN, SRI, SRL, SRP54, SRPK1, SRPK2, SRR, SRRM2, SRRT, SRSF1, SRSF2, SRXN1, SRY, SSBP2, SSRP1, SST, SSTR4, SSX2, SSX2B, ST13, ST18, ST3GAL4,
ST6GALNAC5, ST7, ST8SIA3, ST8SIA4, STAB1, STAG2, STAT1, STAT3, STAT4, STAT5A, STAT5B, STAT6, STC1, STIL, STIM2, STING1, STK11, STK3, STK32C, STMN1, STOX1, STS, STUB1, STX11, SUB1,
SUCLG2, SUGP1, SULT1A1, SULT2A1, SUMO1, SUN5, SUV39H1, SUV39H2, SUZ12, SV2B, SVIL, SWT1, SYBU, SYCE1, SYCE1L, SYCP1, SYCP3, SYK, SYNCRIP, SYNE1, SYNE2, SYNGR1, SYT1, SYT2, TAC1,
TACC2, TACR1, TAF1, TAF12, TAF15, TAF4, TAF7L, TAF8, TAFAZZIN, TAL1, TALDO1, TANK, TAOK2, TAP1, TAP2, TARP, TARS1, TAS2R10, TAT, TBC1D5, TBC1D9, TBCC, TBCE, TBK1, TBP,
TBPL1, TBPL2, TBX1, TBX21, TBX22, TC2N, TCEA2, TCF21, TCF3, TCF4, TCF7, TCF7L1, TCF7L2, TCHP, TCIM, TCIRG1, TCL1A, TCL1B, TCN2, TCTA, TDG, TDP1, TDRD12, TEAD1, TEF,
TEK, TELO2, TENM2, TENM4, TERF1, TERF2, TERF2IP, TERT, TES, TESC, TET1, TET2, TET3, TF, TFAP2A, TFCP2, TFE3, TFIP11, TFPI2, TFPT, TFR2, TFRC, TGFA, TGFB1, TGFBI,
TGFBR1, TGFBR2, TGIF1, TGM6, THAP10, THBD, THBS1, THOC5, THOP1, THPO, THRA, THRB, THSD7A, THSD7B, THUMPD1, THY1, TIAM1, TICAM2, TIE1, TIFA, TIGAR, TIGIT, TIMM8A, TIMP1, TIMP2,
TIMP3, TINF2, TJP2, TK1, TLE1, TLE4, TLE5, TLE6, TLR1, TLR2, TLR3, TLR4, TLR7, TLR9, TLX1, TLX2, TLX3, TM9SF3, TMBIM6, TMED10, TMED2, TMED5, TMED7, TMED7-TICAM2, TMED9,
TMEM11, TMEM132A, TMEM132D, TMEM14A, TMEM161B, TMEM18, TMEM248, TMEM259, TMEM260, TMEM266, TMEM87B, TMOD1, TMPRSS11D, TMPRSS11F, TMSB4X, TNC, TNF, TNFAIP3, TNFRSF10A, TNFRSF10B, TNFRSF10C, TNFRSF10D, TNFRSF11A, TNFRSF12A, TNFRSF13B,
TNFRSF14, TNFRSF17, TNFRSF18, TNFRSF1A, TNFRSF1B, TNFRSF4, TNFRSF8, TNFRSF9, TNFSF10, TNFSF13, TNFSF13B, TNFSF18, TNFSF4, TNFSF8, TNFSF9, TNIP2, TNK1, TNK2, TNKS, TNPO3, TNR, TNRC6A, TOP1, TOP2A, TOP2B,
TOPORS, TOX, TP53, TP53BP1, TP53BP2, TP63, TP73, TPD52, TPD52L2, TPM3, TPMT, TPP1, TPPP, TPPP2, TPR, TPSD1, TPT1, TPX2, TRA, TRABD, TRADD, TRAF1, TRAF2, TRAF3, TRAF6,
TRAF7, TRAIP, TRAK1, TRB, TRD, TREML1, TRG, TRH, TRIB1, TRIB2, TRIB3, TRIM13, TRIM21, TRIM24, TRIM25, TRIM28, TRIM32, TRIM33, TRIM34, TRIM35, TRIM46, TRIM5, TRIM6, TRIM6-TRIM34, TRIM62,
TRIM77, TRIO, TRIP11, TRPM2, TRPM5, TRPM7, TRPS1, TRPV2, TRPV5, TRPV6, TSC1, TSC2, TSC22D1, TSC22D3, TSG101, TSGA10, TSLP, TSPAN3, TSPAN33, TSPO, TSTD1, TTC21A, TTC4, TTC5, TTLL11,
TTLL5, TTN, TTR, TUBB2A, TUBGCP6, TUG1, TUSC2, TUT7, TVP23A, TWIST1, TWIST2, TXN, TXNIP, TXNL1, TXNRD1, TYK2, TYMS, TYR, TYRO3, TYROBP, TZMP1, U2AF1, U2AF2, UACA, UBA2,
UBA5, UBASH3B, UBE2E1, UBE2E2, UBE2I, UBE2L6, UBE2T, UBE3A, UBL5, UBL7, UBR5, UBXN6, UCN, UFD1, UGCG, UGP2, UGT1A1, UHMK1, UHRF1, UHRF2, ULBP1, ULBP2, ULK1, UMOD, UNG,
UQCRFS1, UROD, USF1, USH1C, USP1, USP10, USP13, USP2, USP39, USP42, USP44, USP7, USP9X, USP9Y, UTRN, UVRAG, VAC14, VANGL2, VAV1, VCAM1, VCAN, VCP, VDAC1, VDR, VEGFA,
VEGFC, VEGFD, VENTX, VHL, VIM, VIP, VMP1, VNN2, VOPP1, VPREB1, VPS13B, VPS51, VSIG2, VSIG4, VSIR, VSTM1, VTCN1, VWA5A, VWA8, VWF, WAS, WASF1, WBP1L, WDFY3, WDHD1,
WDR20, WDR5, WEE1, WHAMM, WIF1, WIPI1, WIPI2, WLS, WNK1, WNK2, WNT1, WNT10B, WNT11, WNT16, WNT3A, WNT4, WNT5A, WNT7A, WRN, WSB2, WT1, WTAP, WTIP, WWC1, WWC2,
WWOX, WWP1, XBP1, XIAP, XKR4, XPC, XPO1, XPR1, XRCC1, XRCC2, XRCC3, XRCC4, XYLT1, XYLT2, YAP1, YBX1, YBX3, YJU2, YLPM1, YTHDF2, YWHAE, YWHAZ, YY1, ZAP70, ZBBX,
ZBTB16, ZBTB17, ZBTB20, ZBTB38, ZBTB7A, ZC3H12A, ZC3H15, ZC3H7A, ZDHHC16, ZDHHC2, ZEB1, ZEB2, ZFHX3, ZFP36, ZFP36L2, ZFP64, ZFP91, ZFX, ZFYVE19, ZHX2, ZIC2, ZIM2, ZMAT4, ZMIZ1, ZMPSTE24,
ZMYM2, ZMYND11, ZNF197, ZNF205, ZNF224, ZNF23, ZNF268, ZNF282, ZNF296, ZNF300, ZNF331, ZNF382, ZNF383, ZNF384, ZNF407, ZNF410, ZNF423, ZNF451, ZNF521, ZNF555, ZNF574, ZNF585B, ZNF618, ZNF687, ZNF695,
ZNF704, ZNF730, ZNF787, ZNF800, ZNF93, ZNRD2, ZRANB3, ZRSR2, ZSWIM5, ZYX

Gene set: Leukemia
A cancer that affects the blood or bone marrow characterized by an abnormal proliferation of blood cells.. A progressive, malignant disease of the blood-forming organs, characterized by distorted proliferation and development of leukocytes and their precursors in the blood and bone marrow. Leukemias were originally termed acute or chronic based on life expectancy but now are classified according to cellular maturity. Acute leukemias consist of predominately immature cells; chronic leukemias are composed of more mature cells. (From The Merck Manual, 2006)|A malignant (clonal) hematologic disorder, involving hematopoietic stem cells and characterized by the presence of primitive or atypical myeloid or lymphoid cells in the bone marrow and the blood. Leukemias are classified as acute or chronic based on the degree of cellular differentiation and the predominant cell type present. Leukemia is usually associated with anemia, fever, hemorrhagic episodes, and splenomegaly. Common leukemias include acute myeloid leukemia, chronic myelogenous leukemia, acute lymphoblastic or precursor lymphoblastic leukemia, and chronic lymphocytic leukemia. Treatment is vital to patient survival; untreated, the natural course of acute leukemias is normally measured in weeks or months, while that of chronic leukemias is more often measured in months or years. (Experimental Factor Ontology, EFO_0000565)
Link: https://www.disgenet.org/browser/0/1/0/C0023418
